# protein methylesterase activity

Organism: Saccharomyces cerevisiae S288C
Source: Gene Ontology annotations
Aspect: molecular function
Evidence codes: EXP inferred from experiment; IBA biological aspect of ancestor; IEA electronic annotation; IMP mutant phenotype

Catalysis of the reaction: protein amino acid methyl ester + H2O = protein amino acid + methanol.

Genes annotated directly (2):
- PPE1 (phosphoprotein phosphatase methylesterase 1): enables, IMP (part of C-terminal protein demethylation; has input PPH21; has input PPH22) PMID:11060018; IEA; IBA
- RRT2 (diphthamide synthase): enables, EXP PMID:24739148

Identifier: GO:0051723
Synonyms: protein carboxylic ester hydrolase activity
Parent terms: is a carboxylic ester hydrolase activity; is a catalytic activity, acting on a protein
